microRNA set: TBP
Species: Homo sapiens
Database: miEAA, TransmiR Transcription factors precursor

microRNAs (752):
hsa-let-7a-1 hsa-let-7a-2 hsa-let-7c hsa-let-7d hsa-let-7f-1 hsa-let-7f-2 hsa-let-7g hsa-let-7i hsa-mir-100 hsa-mir-101-2 hsa-mir-10392 hsa-mir-10393 hsa-mir-10394 hsa-mir-10395 hsa-mir-10396a hsa-mir-10397 hsa-mir-10399 hsa-mir-103a-1 hsa-mir-103a-2 hsa-mir-10400 hsa-mir-10525 hsa-mir-10526 hsa-mir-106b hsa-mir-107 hsa-mir-10a
hsa-mir-11401 hsa-mir-1178 hsa-mir-1180 hsa-mir-1181 hsa-mir-1183 hsa-mir-1200 hsa-mir-1204 hsa-mir-12115 hsa-mir-12119 hsa-mir-12120 hsa-mir-12122 hsa-mir-12127 hsa-mir-12130 hsa-mir-12135 hsa-mir-12136 hsa-mir-1226 hsa-mir-1227 hsa-mir-1228 hsa-mir-1233-1 hsa-mir-1233-2 hsa-mir-1234 hsa-mir-1236 hsa-mir-1238 hsa-mir-1244-1 hsa-mir-1248
hsa-mir-1251 hsa-mir-1252 hsa-mir-1255b-2 hsa-mir-1256 hsa-mir-125b-1 hsa-mir-125b-2 hsa-mir-126 hsa-mir-1262 hsa-mir-1266 hsa-mir-1270 hsa-mir-1271 hsa-mir-1273c hsa-mir-1277 hsa-mir-1278 hsa-mir-1281 hsa-mir-1285-1 hsa-mir-1287 hsa-mir-1288 hsa-mir-1289-1 hsa-mir-129-2 hsa-mir-1290 hsa-mir-1291 hsa-mir-1292 hsa-mir-1293 hsa-mir-1294
hsa-mir-1296 hsa-mir-1302-10 hsa-mir-1302-11 hsa-mir-1302-2 hsa-mir-1302-3 hsa-mir-1302-9 hsa-mir-1304 hsa-mir-1306 hsa-mir-1307 hsa-mir-130a hsa-mir-130b hsa-mir-1322 hsa-mir-1343 hsa-mir-140 hsa-mir-141 hsa-mir-142 hsa-mir-144 hsa-mir-1469 hsa-mir-146a hsa-mir-146b hsa-mir-148a hsa-mir-148b hsa-mir-149 hsa-mir-151a hsa-mir-1538
hsa-mir-1539 hsa-mir-155 hsa-mir-15a hsa-mir-15b hsa-mir-16-1 hsa-mir-16-2 hsa-mir-17 hsa-mir-181a-1 hsa-mir-181a-2 hsa-mir-181b-1 hsa-mir-181b-2 hsa-mir-1825 hsa-mir-1843 hsa-mir-185 hsa-mir-186 hsa-mir-188 hsa-mir-18a hsa-mir-1908 hsa-mir-1909 hsa-mir-191 hsa-mir-1914 hsa-mir-1915 hsa-mir-192 hsa-mir-194-2 hsa-mir-196b
hsa-mir-198 hsa-mir-19a hsa-mir-19b-1 hsa-mir-200c hsa-mir-20a hsa-mir-21 hsa-mir-2110 hsa-mir-2116 hsa-mir-218-1 hsa-mir-219a-1 hsa-mir-22 hsa-mir-221 hsa-mir-222 hsa-mir-223 hsa-mir-224 hsa-mir-2277 hsa-mir-2278 hsa-mir-2355 hsa-mir-23a hsa-mir-23b hsa-mir-24-1 hsa-mir-24-2 hsa-mir-2467 hsa-mir-25 hsa-mir-26a-1
hsa-mir-26a-2 hsa-mir-27a hsa-mir-27b hsa-mir-28 hsa-mir-2909 hsa-mir-29b-2 hsa-mir-29c hsa-mir-301a hsa-mir-301b hsa-mir-302a hsa-mir-302b hsa-mir-302c hsa-mir-302d hsa-mir-3064 hsa-mir-3085 hsa-mir-30a hsa-mir-30b hsa-mir-30c-1 hsa-mir-30d hsa-mir-30e hsa-mir-3115 hsa-mir-3121 hsa-mir-3122 hsa-mir-3128 hsa-mir-3130-2
hsa-mir-3133 hsa-mir-3136 hsa-mir-3138 hsa-mir-3139 hsa-mir-3140 hsa-mir-3142 hsa-mir-3143 hsa-mir-3144 hsa-mir-3145 hsa-mir-3146 hsa-mir-3150a hsa-mir-3153 hsa-mir-3155a hsa-mir-3157 hsa-mir-3158-1 hsa-mir-3159 hsa-mir-3160-1 hsa-mir-3162 hsa-mir-3163 hsa-mir-3165 hsa-mir-3175 hsa-mir-3177 hsa-mir-3180-1 hsa-mir-3180-2 hsa-mir-3180-3
hsa-mir-3184 hsa-mir-3188 hsa-mir-3189 hsa-mir-3190 hsa-mir-3191 hsa-mir-3192 hsa-mir-3193 hsa-mir-3196 hsa-mir-3198-1 hsa-mir-3198-2 hsa-mir-32 hsa-mir-3202-1 hsa-mir-320a hsa-mir-320b-1 hsa-mir-320b-2 hsa-mir-330 hsa-mir-335 hsa-mir-339 hsa-mir-33a hsa-mir-33b hsa-mir-342 hsa-mir-345 hsa-mir-3605 hsa-mir-361 hsa-mir-3610
hsa-mir-3611 hsa-mir-3613 hsa-mir-3614 hsa-mir-3615 hsa-mir-3618 hsa-mir-362 hsa-mir-3620 hsa-mir-3646 hsa-mir-3648-2 hsa-mir-3649 hsa-mir-3651 hsa-mir-3652 hsa-mir-3654 hsa-mir-3655 hsa-mir-3657 hsa-mir-3661 hsa-mir-3662 hsa-mir-3667 hsa-mir-367 hsa-mir-3675 hsa-mir-3677 hsa-mir-3678 hsa-mir-3679 hsa-mir-3680-1 hsa-mir-3680-2
hsa-mir-3684 hsa-mir-3688-2 hsa-mir-3691 hsa-mir-3692 hsa-mir-374a hsa-mir-378a hsa-mir-378d-2 hsa-mir-378j hsa-mir-3909 hsa-mir-3912 hsa-mir-3913-1 hsa-mir-3913-2 hsa-mir-3916 hsa-mir-3917 hsa-mir-3922 hsa-mir-3928 hsa-mir-3929 hsa-mir-3936 hsa-mir-3939 hsa-mir-3940 hsa-mir-3942 hsa-mir-3944 hsa-mir-3945 hsa-mir-423 hsa-mir-425
hsa-mir-4257 hsa-mir-4258 hsa-mir-4263 hsa-mir-4292 hsa-mir-4295 hsa-mir-4296 hsa-mir-4301 hsa-mir-4306 hsa-mir-4308 hsa-mir-4315-1 hsa-mir-4315-2 hsa-mir-4323 hsa-mir-4421 hsa-mir-4422 hsa-mir-4425 hsa-mir-4427 hsa-mir-4428 hsa-mir-4434 hsa-mir-4435-1 hsa-mir-4435-2 hsa-mir-4438 hsa-mir-4440 hsa-mir-4441 hsa-mir-4442 hsa-mir-4444-1
hsa-mir-4446 hsa-mir-4447 hsa-mir-4448 hsa-mir-4449 hsa-mir-4453 hsa-mir-4458 hsa-mir-4466 hsa-mir-4467 hsa-mir-4469 hsa-mir-4470 hsa-mir-4477b hsa-mir-4479 hsa-mir-4482 hsa-mir-4485 hsa-mir-4489 hsa-mir-4496 hsa-mir-4498 hsa-mir-4503 hsa-mir-4504 hsa-mir-4506 hsa-mir-4507 hsa-mir-4508 hsa-mir-4511 hsa-mir-4512 hsa-mir-4513
hsa-mir-4515 hsa-mir-4517 hsa-mir-4518 hsa-mir-4519 hsa-mir-451a hsa-mir-451b hsa-mir-452 hsa-mir-4520-2 hsa-mir-4521 hsa-mir-4522 hsa-mir-4523 hsa-mir-4530 hsa-mir-4537 hsa-mir-4538 hsa-mir-4539 hsa-mir-454 hsa-mir-455 hsa-mir-4632 hsa-mir-4633 hsa-mir-4638 hsa-mir-4639 hsa-mir-4642 hsa-mir-4644 hsa-mir-4646 hsa-mir-4647
hsa-mir-4648 hsa-mir-4651 hsa-mir-4655 hsa-mir-4657 hsa-mir-4658 hsa-mir-4659a hsa-mir-4659b hsa-mir-4660 hsa-mir-4663 hsa-mir-4665 hsa-mir-4666a hsa-mir-4667 hsa-mir-4668 hsa-mir-4672 hsa-mir-4676 hsa-mir-4677 hsa-mir-4680 hsa-mir-4683 hsa-mir-4690 hsa-mir-4691 hsa-mir-4695 hsa-mir-4706 hsa-mir-4707 hsa-mir-4712 hsa-mir-4714
hsa-mir-4716 hsa-mir-4720 hsa-mir-4721 hsa-mir-4722 hsa-mir-4723 hsa-mir-4724 hsa-mir-4726 hsa-mir-4727 hsa-mir-4728 hsa-mir-4732 hsa-mir-4733 hsa-mir-4734 hsa-mir-4735 hsa-mir-4736 hsa-mir-4738 hsa-mir-4740 hsa-mir-4741 hsa-mir-4742 hsa-mir-4744 hsa-mir-4745 hsa-mir-4748 hsa-mir-4749 hsa-mir-4750 hsa-mir-4751 hsa-mir-4753
hsa-mir-4754 hsa-mir-4755 hsa-mir-4757 hsa-mir-4760 hsa-mir-4761 hsa-mir-4764 hsa-mir-4765 hsa-mir-4769 hsa-mir-4771-2 hsa-mir-4773-1 hsa-mir-4774 hsa-mir-4775 hsa-mir-4777 hsa-mir-4779 hsa-mir-4781 hsa-mir-4782 hsa-mir-4784 hsa-mir-4786 hsa-mir-4793 hsa-mir-4794 hsa-mir-4795 hsa-mir-4800 hsa-mir-4802 hsa-mir-4803 hsa-mir-4804
hsa-mir-483 hsa-mir-484 hsa-mir-486-1 hsa-mir-491 hsa-mir-492 hsa-mir-4999 hsa-mir-499a hsa-mir-5001 hsa-mir-5006 hsa-mir-5009 hsa-mir-500a hsa-mir-500b hsa-mir-501 hsa-mir-502 hsa-mir-504 hsa-mir-5047 hsa-mir-505 hsa-mir-5087 hsa-mir-5088 hsa-mir-5089 hsa-mir-5090 hsa-mir-5091 hsa-mir-5094 hsa-mir-5187 hsa-mir-5188
hsa-mir-5191 hsa-mir-5192 hsa-mir-5196 hsa-mir-532 hsa-mir-544b hsa-mir-545 hsa-mir-548a-3 hsa-mir-548aa-2 hsa-mir-548ac hsa-mir-548am hsa-mir-548ao hsa-mir-548au hsa-mir-548aw hsa-mir-548c hsa-mir-548d-1 hsa-mir-548e hsa-mir-548f-2 hsa-mir-548h-2 hsa-mir-548k hsa-mir-548l hsa-mir-548o-2 hsa-mir-548p hsa-mir-548s hsa-mir-548u hsa-mir-550a-3
hsa-mir-551b hsa-mir-553 hsa-mir-554 hsa-mir-555 hsa-mir-558 hsa-mir-5581 hsa-mir-5582 hsa-mir-5585 hsa-mir-5588 hsa-mir-559 hsa-mir-5591 hsa-mir-561 hsa-mir-562 hsa-mir-564 hsa-mir-567 hsa-mir-568 hsa-mir-569 hsa-mir-5690 hsa-mir-5692b hsa-mir-5692c-2 hsa-mir-5696 hsa-mir-5697 hsa-mir-5703 hsa-mir-5706 hsa-mir-571
hsa-mir-576 hsa-mir-578 hsa-mir-579 hsa-mir-580 hsa-mir-581 hsa-mir-582 hsa-mir-583 hsa-mir-586 hsa-mir-588 hsa-mir-589 hsa-mir-590 hsa-mir-591 hsa-mir-593 hsa-mir-597 hsa-mir-598 hsa-mir-601 hsa-mir-6070 hsa-mir-6073 hsa-mir-6075 hsa-mir-6077 hsa-mir-6079 hsa-mir-6081 hsa-mir-6090 hsa-mir-611 hsa-mir-612
hsa-mir-6125 hsa-mir-613 hsa-mir-6132 hsa-mir-6133 hsa-mir-614 hsa-mir-615 hsa-mir-616 hsa-mir-618 hsa-mir-619 hsa-mir-621 hsa-mir-623 hsa-mir-625 hsa-mir-627 hsa-mir-628 hsa-mir-629 hsa-mir-630 hsa-mir-632 hsa-mir-634 hsa-mir-635 hsa-mir-636 hsa-mir-638 hsa-mir-639 hsa-mir-640 hsa-mir-641 hsa-mir-643
hsa-mir-644a hsa-mir-647 hsa-mir-648 hsa-mir-6500 hsa-mir-6501 hsa-mir-6505 hsa-mir-6506 hsa-mir-6508 hsa-mir-6509 hsa-mir-6511a-1 hsa-mir-6512 hsa-mir-6513 hsa-mir-6514 hsa-mir-6515 hsa-mir-6516 hsa-mir-6529 hsa-mir-658 hsa-mir-659 hsa-mir-660 hsa-mir-662 hsa-mir-663a hsa-mir-664a hsa-mir-664b hsa-mir-671 hsa-mir-6721
hsa-mir-6728 hsa-mir-6729 hsa-mir-6730 hsa-mir-6731 hsa-mir-6732 hsa-mir-6733 hsa-mir-6734 hsa-mir-6735 hsa-mir-6736 hsa-mir-6737 hsa-mir-6738 hsa-mir-6739 hsa-mir-6740 hsa-mir-6741 hsa-mir-6742 hsa-mir-6743 hsa-mir-6745 hsa-mir-6747 hsa-mir-6748 hsa-mir-6749 hsa-mir-6750 hsa-mir-6751 hsa-mir-6752 hsa-mir-6753 hsa-mir-6755
hsa-mir-6756 hsa-mir-6758 hsa-mir-6759 hsa-mir-6761 hsa-mir-6762 hsa-mir-6766 hsa-mir-6769a hsa-mir-6770-1 hsa-mir-6770-3 hsa-mir-6773 hsa-mir-6774 hsa-mir-6775 hsa-mir-6776 hsa-mir-6777 hsa-mir-6778 hsa-mir-6779 hsa-mir-6780b hsa-mir-6781 hsa-mir-6782 hsa-mir-6783 hsa-mir-6785 hsa-mir-6787 hsa-mir-6789 hsa-mir-6791 hsa-mir-6793
hsa-mir-6796 hsa-mir-6797 hsa-mir-6798 hsa-mir-6799 hsa-mir-6800 hsa-mir-6801 hsa-mir-6802 hsa-mir-6803 hsa-mir-6804 hsa-mir-6805 hsa-mir-6806 hsa-mir-6807 hsa-mir-6810 hsa-mir-6812 hsa-mir-6816 hsa-mir-6817 hsa-mir-6819 hsa-mir-6821 hsa-mir-6822 hsa-mir-6824 hsa-mir-6825 hsa-mir-6826 hsa-mir-6827 hsa-mir-6831 hsa-mir-6832
hsa-mir-6833 hsa-mir-6834 hsa-mir-6835 hsa-mir-6839 hsa-mir-6840 hsa-mir-6841 hsa-mir-6842 hsa-mir-6843 hsa-mir-6844 hsa-mir-6846 hsa-mir-6847 hsa-mir-6848 hsa-mir-6849 hsa-mir-6850 hsa-mir-6851 hsa-mir-6852 hsa-mir-6853 hsa-mir-6855 hsa-mir-6857 hsa-mir-6859-1 hsa-mir-6859-3 hsa-mir-6861 hsa-mir-6862-1 hsa-mir-6862-2 hsa-mir-6864
hsa-mir-6865 hsa-mir-6866 hsa-mir-6868 hsa-mir-6869 hsa-mir-6870 hsa-mir-6871 hsa-mir-6872 hsa-mir-6873 hsa-mir-6874 hsa-mir-6875 hsa-mir-6876 hsa-mir-6877 hsa-mir-6878 hsa-mir-6881 hsa-mir-6882 hsa-mir-6883 hsa-mir-6884 hsa-mir-6886 hsa-mir-6889 hsa-mir-6890 hsa-mir-6891 hsa-mir-6892 hsa-mir-6894 hsa-mir-6895 hsa-mir-7-1
hsa-mir-7-3 hsa-mir-7106 hsa-mir-7107 hsa-mir-7109 hsa-mir-7111 hsa-mir-7112 hsa-mir-7113 hsa-mir-7150 hsa-mir-7152 hsa-mir-7161 hsa-mir-7162 hsa-mir-744 hsa-mir-760 hsa-mir-761 hsa-mir-762 hsa-mir-766 hsa-mir-769 hsa-mir-7704 hsa-mir-7705 hsa-mir-7706 hsa-mir-7843 hsa-mir-7845 hsa-mir-7846 hsa-mir-7850 hsa-mir-7851
hsa-mir-7854 hsa-mir-7974 hsa-mir-7976 hsa-mir-8055 hsa-mir-8057 hsa-mir-8063 hsa-mir-8072 hsa-mir-8075 hsa-mir-8086 hsa-mir-8089 hsa-mir-877 hsa-mir-9-1 hsa-mir-922 hsa-mir-92a-1 hsa-mir-92b hsa-mir-93 hsa-mir-933 hsa-mir-935 hsa-mir-939 hsa-mir-940 hsa-mir-942 hsa-mir-943 hsa-mir-944 hsa-mir-98 hsa-mir-9851
hsa-mir-9898 hsa-mir-99a
